# cytosolic mRNA polyadenylation

Organism: Danio rerio
Source: Gene Ontology annotations
Aspect: biological process
Evidence codes: IMP mutant phenotype

Any process by which dormant, translationally inactive mRNAs become activated, or mRNAs become stabilized, via the elongation of their poly(A) tails in the cytosol.

Genes annotated directly (1):
- cpsf1 (cleavage and polyadenylation specific factor 1): acts upstream of or within, IMP PMID:21330472

Identifier: GO:0180011
Parent terms: is a mRNA metabolic process
